Organism: Homo sapiens
Source: Harmonizome dataset GO Biological Process Annotations 2025
Set type: biological process
Association: gene-biological process associations from curated gene annotations
Measurement: association by literature curation

Genes (94):
SSTR5, NNAT, TFAP2B, PSMD9, IRS1, SRI, CDK16, TRH, TNF, STXBP4, HNF1A, IFNG, MIDN, SOX4, STX1A, PRKN, GIPR, REST, RAPGEF4, SYT7, PER2, KCNK16, RFX6, GRID1, IL6,
BRSK2, EIPR1, MCU, ALOX5, SIRT4, ACSL4, KCNB1, KCNJ11, CLOCK, HADH, SLC30A8, MAP4K2, NLGN2, ADRA2A, LRRC8A, RBP4, BMP8A, GPER1, CHGA, NANOS2, GHRL, GCG, PRKCA, ABCA12, MTNR1B,
NR1D1, BLK, RFX3, IRS2, IL1B, TM7SF3, SIRT6, ENSA, BMAL1, EFNA5, C1QTNF1, EPHA5, INHBB, UQCC2, FAM3D, CCN3, NR1H4, SNAP25, CAPN10, FOXO1, ISL1, BAD, PICK1, ADCY8, ADRA2C,
AACS, SLC8B1, CCL5, DOC2B, NEUROD1, TCF7L2, ADCY5, SFRP1, GNAS, MYRIP, FOXA2, FFAR1, KCNA5, PPP3CB, CELA2A, G6PC2, RAPGEF3, SLC25A22, PDHX

Set: regulation of insulin secretion
Any process that modulates the frequency, rate or extent of the regulated release of insulin. (Gene Ontology, GO_0050796)
Link: http://amigo.geneontology.org/amigo/term/GO:0050796
